# protein autoubiquitination

Organism: Drosophila melanogaster
Source: Gene Ontology annotations
Aspect: biological process
Evidence codes: IDA direct assay; IEA electronic annotation; ISS sequence or structural similarity

The ubiquitination by a protein of one or more of its own amino acid residues, or residues on an identical protein. Ubiquitination occurs on the lysine residue by formation of an isopeptide crosslink.

Genes annotated directly (5):
- Diap1 (Death-associated inhibitor of apoptosis 1): involved in, IDA PMID:12021769; IDA PMID:17205079
- Herc4 (HECT and RLD domain containing E3 ubiquitin ligase 4): involved in, IDA PMID:26508789
- park (parkin): involved in, IDA PMID:17456438
- Rnf146 (Ring finger protein 146): involved in, IEA
- Ubr3 (Ubr3 ubiquitin ligase): involved in, IDA PMID:27195754

Genes annotated directly: involved in, ISS (5):
Iru, Rnf11, stc, CG12099, CG7694

Identifier: GO:0051865
Synonyms: protein auto-ubiquitination; protein auto-ubiquitinylation; protein autoubiquitinylation; protein self-ubiquitination; protein self-ubiquitinylation
Parent terms: is a protein ubiquitination
